# positive regulation of unsaturated fatty acid biosynthetic process (GO:2001280)

Organism: Homo sapiens
Source: miEAA, GO Annotations indirect mature

microRNAs (37):
hsa-miR-1208, hsa-miR-1257, hsa-miR-130a-3p, hsa-miR-130b-3p, hsa-miR-15b-3p, hsa-miR-23a-3p, hsa-miR-26b-5p, hsa-miR-301a-3p, hsa-miR-301b-3p, hsa-miR-3074-5p, hsa-miR-3117-3p, hsa-miR-3169, hsa-miR-3666, hsa-miR-411-5p, hsa-miR-4263, hsa-miR-4267, hsa-miR-4276, hsa-miR-4295, hsa-miR-454-3p, hsa-miR-4671-3p, hsa-miR-4699-3p, hsa-miR-4722-3p, hsa-miR-4724-5p, hsa-miR-4759, hsa-miR-5003-3p,
hsa-miR-5094, hsa-miR-5187-3p, hsa-miR-5190, hsa-miR-5586-5p, hsa-miR-576-5p, hsa-miR-605-5p, hsa-miR-615-3p, hsa-miR-627-3p, hsa-miR-6727-3p, hsa-miR-6747-3p, hsa-miR-8083, hsa-miR-96-5p
